# Transcription: general machinery: RNA Pol II: TFIIE

Organism: Caenorhabditis elegans
Source: WormCat

Genes (2):
- gtf-2E1 (HTH TFE/IIEalpha-type domain-containing protein)
- gtf-2E2 (Transcription initiation factor IIE subunit beta)
